detection of visible light
Danio rerio, ZFIN single-gene phenotypes, by affected structure or process

The series of events in which a visible light stimulus is received by a cell and converted into a molecular signal. A visible light stimulus is electromagnetic radiation that can be perceived visually by an organism; for organisms lacking a visual system, this can be defined as light with a wavelength within the range 380 to 780 nm.

Identifier: GO:0009584
Parent terms: is a detection of light stimulus
Aspect: biological process

Genes whose perturbation gives this phenotype (2):
- dhdds (dehydrodolichyl diphosphate synthase): (disrupted) WT + MO1-dhdds ZDB-PUB-110214-4
- opn1sw2 (opsin 1 (cone pigments), short-wave-sensitive 2): (process quality) opn1sw2<zf3924/zf3924> (AB) ZDB-PUB-231204-9
